Organism: Homo sapiens
Source: miEAA, NPInter mature

microRNAs (2):
hsa-miR-139-3p, hsa-miR-615-3p

microRNA set: NONHSAG037266
